# TRETINOIN

Organism: Homo sapiens
Source: DGIdb

Targets (88):
- NRIP1 (nuclear receptor interacting protein 1): NCI
- BHLHE40 (basic helix-loop-helix family member e40): NCI
- MYCN (MYCN proto-oncogene, bHLH transcription factor): NCI
- IL10 (interleukin 10): NCI
- BAX (BCL2 associated X, apoptosis regulator): NCI
- TBP (TATA-box binding protein): NCI
- IFNG (interferon gamma): NCI
- SFTPA1 (surfactant protein A1): NCI
- MYOD1 (myogenic differentiation 1): NCI
- RARRES1 (retinoic acid receptor responder 1): TEND
- ALPL (alkaline phosphatase, biomineralization associated): NCI
- GLI1 (GLI family zinc finger 1): NCI
- TGFB1 (transforming growth factor beta 1): NCI
- RORB (RAR related orphan receptor B): agonist, inhibitor; GuideToPharmacology
- RARG (retinoic acid receptor gamma): agonist; ChEMBL, GuideToPharmacology, TEND, TTD, TdgClinicalTrial
- ITGB2 (integrin subunit beta 2): NCI
- FAS (Fas cell surface death receptor): NCI
- TPO (thyroid peroxidase): NCI
- NR2C1 (nuclear receptor subfamily 2 group C member 1): NCI
- TG (thyroglobulin): NCI
- RARB (retinoic acid receptor beta): agonist; ChEMBL, GuideToPharmacology, NCI
- BIRC5 (baculoviral IAP repeat containing 5): NCI
- SPP1 (secreted phosphoprotein 1): NCI
- NOS1 (nitric oxide synthase 1): NCI
- DUSP6 (dual specificity phosphatase 6): NCI
- RXRG (retinoid X receptor gamma): TEND, TdgClinicalTrial
- HIF1A (hypoxia inducible factor 1 subunit alpha): DTC
- CD55 (CD55 molecule (Cromer blood group)): NCI
- KLK3 (kallikrein related peptidase 3): NCI
- CDKN1B (cyclin dependent kinase inhibitor 1B): NCI
- CXCL8 (C-X-C motif chemokine ligand 8): NCI
- PPARD (peroxisome proliferator activated receptor delta): agonist; GuideToPharmacology
- ERVK2: NCI
- PRL (prolactin): NCI
- CEACAM1 (CEA cell adhesion molecule 1): NCI
- ADH1C (alcohol dehydrogenase 1C (class I), gamma polypeptide): NCI
- LIF (LIF interleukin 6 family cytokine): NCI
- FLT3 (fms related receptor tyrosine kinase 3): CIViC, JAX-CKB
- NR2C2 (nuclear receptor subfamily 2 group C member 2): agonist; GuideToPharmacology
- HOXD1 (homeobox D1): NCI
- USP1 (ubiquitin specific peptidase 1): DTC
- APOA1 (apolipoprotein A1): NCI
- SMAD2 (SMAD family member 2): NCI
- MAPK8 (mitogen-activated protein kinase 8): NCI
- FUS (FUS DNA/RNA binding protein): NCI
- SLC2A1 (solute carrier family 2 member 1): NCI
- TP73 (tumor protein p73): NCI
- CYP3A5 (cytochrome P450 family 3 subfamily A member 5): PharmGKB
- THBS1 (thrombospondin 1): NCI
- PML (PML nuclear body scaffold): CGI, CIViC, FDA, PharmGKB
- CALR (calreticulin): NCI
- EGR2 (early growth response 2): NCI
- SHH (sonic hedgehog signaling molecule): NCI
- NPM1 (nucleophosmin 1): CIViC
- XIAP (X-linked inhibitor of apoptosis): NCI
- RB1 (RB transcriptional corepressor 1): NCI
- RXRA (retinoid X receptor alpha): DTC
- KAT2A (lysine acetyltransferase 2A): DTC
- VDR (vitamin D receptor): DTC
- BCL2 (BCL2 apoptosis regulator): NCI
- P2RY2 (purinergic receptor P2Y2): NCI
- RXRB (retinoid X receptor beta): TEND, TdgClinicalTrial
- NR4A1 (nuclear receptor subfamily 4 group A member 1): NCI
- APOE (apolipoprotein E): NCI
- MST1 (macrophage stimulating 1): NCI
- AMH (anti-Mullerian hormone): NCI
- NFE2L2 (NFE2 like bZIP transcription factor 2): DTC, NCI
- RPE65 (retinoid isomerohydrolase RPE65): NCI
- HSPA8 (heat shock protein family A (Hsp70) member 8): NCI
- NR2E1 (nuclear receptor subfamily 2 group E member 1): agonist; GuideToPharmacology
- HAS3 (hyaluronan synthase 3): NCI
- RET (ret proto-oncogene): NCI
- IL1R1 (interleukin 1 receptor type 1): NCI
- PTCH1 (patched 1): NCI
- RARA (retinoic acid receptor alpha): agonist; ChEMBL, DTC, FDA, GuideToPharmacology, NCI, PharmGKB
- MDK (midkine): NCI
- HOXB1 (homeobox B1): NCI
- TGFBR3 (transforming growth factor beta receptor 3): NCI
- OCLN (occludin): NCI
- EHMT2 (euchromatic histone lysine methyltransferase 2): DTC
- PTPRZ1 (protein tyrosine phosphatase receptor type Z1): NCI
- HES1 (hes family bHLH transcription factor 1): NCI
- ALDH1A2 (aldehyde dehydrogenase 1 family member A2): NCI
- TSPYL2 (TSPY like 2): NCI
- CYP2C9 (cytochrome P450 family 2 subfamily C member 9): DTC
- WT1 (WT1 transcription factor): NCI
- RAB40B (RAB40B, member RAS oncogene family): TTD
- SMARCA4 (SWI/SNF related BAF chromatin remodeling complex subunit ATPase 4): NCI
